Organism: Mus musculus
Source: miEAA, GO Annotations indirect mature

microRNAs (3):
- mmu-miR-149-5p
- mmu-miR-19b-3p
- mmu-miR-9-5p

microRNA set: negative regulation of low-density lipoprotein particle receptor catabolic process (GO:0032804)
